TCF23 (transcription factor 23)
Homo sapiens, ChEA3 tissue library, heart

Content: genes co-expressed with the factor in samples of this tissue

Co-expressed genes (300):
BSND, ZNG1F, ZNG1C, LIPI, CFAP20DC, FLG2, RC3H1, ZNG1A, ZNG1B, TMEM151B, ZNG1E, TUBD1, CD84, KLHL28, EXOSC1, DTWD2, SNX29, ATAD2, ARCN1, LSM5, ARID5A, CDON, SYT11, RSRC2, TRIM44,
RASL10B, SLCO1A2, RPLP0P2, MORN4, PLCE1, WDPCP, ATG9A, SLC28A2, ADSL, SIRT5, LIN28B, RP11-286N22.8, MAU2, POGZ, FLOT2, ITGA2B, ADCY6, BTG2, RAB21, HES7, COL16A1, TXLNB, ATXN3, EIF3C, CNOT2,
TARDBP, HBA2, SCAND3, APLP2, ATP5MC3, CCNL1, NPM1P14, RP11-361A21.3, ARL2BPP4, CCDC34P1, RP1-66C13.1, RP11-435I3.1, CTC-280C13.1, TRBV1, OR1S2, ATP5F1AP4, XXBAC-BPG118E17.10, OR10R1P, RP11-576N17.6, RP1-142F18.2, RP11-1109M24.15, SNRPGP19, AF228730.5, CDY22P, REXO1L2P,
RP11-421N10.1, TRGJP, CCNB1IP1P2, RP11-93B21.1, OR5BP1P, AC002523.1, SNRPGP13, RPS26P5, OR6K6, RP11-213L8.1, MEF2AP1, RP11-63N3.2, RP11-1396O13.22, RP6-166C19.14, RP11-428G5.4, RP11-439K3.4, AC010492.5, SFTPA3P, OR52A5, RP4-630C24.1, AC087392.1, RP11-1008M1.1, OR2G2, OR7G1, RP11-185J20.2,
CTD-2057D4.2, HNRNPDP2, IGHJ3P, RP5-1051D14.2, TMEM97P2, NEK4P1, MTCO2P31, RP11-275O18.1, YPEL5P1, RP1-139G21.4, CH17-219N22.1, FAM27E4, OR2G6, RARRES2P10, RP11-1081L13.5, RP11-361F19.1, RP11-598D12.1, HMGB3P16, AC002127.2, HNRNPDLP1, MRPS17P5, TRBV7-7, RP11-136H13.2, OR51F3P, ZNF519P2,
DEFB108A, MRPS5P3, SDR42E1P4, MTND1P4, RP11-419C19.3, RP11-428G5.6, RP11-435I10.6, RP4-593A12.1, OR52E6, DEFB108C, USP17L12, RP11-170L9.1, USP17L21, GPN3P1, RP11-1152B5.1, CTD-2027G2.1, OR10K1, RFC3P1, RFC5P1, OR5M14P, RP11-130N24.2, SNRPGP11, CTD-2151A2.3, RP11-61G24.1, TRAJ9,
RP11-812E19.12, VN1R13P, RPL12P46, MTND3P7, OR4C2P, FTH1P9, MTCYBP15, OR4H12P, AC079907.1, RP11-157F24.1, RP11-208C17.4, RP11-1396O13.14, AC083760.1, RP6-14C6.3, RP11-485O14.1, CTD-2533G20.1, AL662852.1, AL929561.1, BX248413.1, CR388407.1, CR547123.1, CR933783.1, USP9YP35, AP006294.2, RP11-513D4.3,
RP11-419C19.1, MTCO3P10, MTCYBP27, RP11-360K13.2, AC018696.4, CH17-118O6.4, CH17-333M13.2, CTD-2509G16.1, CTD-2535P7.1, H2BC2P, MTND6P10, OR4A48P, RP1-20N18.4, RP1-69E11.3, RP11-366M4.18, RP11-368M16.8, RPL23AP76, SNRPEP8, VN1R70P, RP11-524L6.4, RP11-983G14.5, RP11-16P20.2, TRGJ1, TRGJ2, RP11-322A17.3,
RP11-797H7.6, RP11-397A15.4, HNRNPDLP3, IFNA17, OR6Q1, RP11-468N14.5, SSR1P1, KRTAP5-3, RP11-362B23.1, RPL29P29, MTND5P3, RP4-552O12.1, AC053503.2, AGGF1P5, DDX43P2, GLUD1P5, GS1-54N10.1, PABPC1P12, RP1-321E8.4, RP11-453N3.1, RPL30P1, AC069157.1, FAM218BP, IGHVII-78-1, RP11-15D14.1,
RP11-321E2.6, RP11-419N10.6, RP11-485B17.3, TOMM22P3, SRSF1P1, RP11-569H17.1, TRAJ51, SUMO2P4, OR2W5, AC009947.5, OR4X1, CTA-369K23.1, KNOP1P3, AC092601.1, LYPLA1P1, MBD3L4, RP1-192P9.1, RP11-846F4.14, CDY19P, DAZ3, GS1-383H3.6, IFNA10, RAB9AP2, RAB9AP5, RNF19BPX,
RP11-1325J9.1, RP11-162D9.1, RP11-407N17.2, RP11-539E17.3, RPL35AP18, SLC9B1P1, CSN1S2AP, RP11-265D19.8, XKRY, CYP2C44, BNIP3P31, LSP1P3, RP11-362M19.1, RP11-654C22.1, RP11-666A1.7, AC106901.1, RP11-810F22.1, USP17L10, IFNWP9, PRYP2, RP4-655L22.5, TOMM22P6, AC017019.1, AC087651.2, DEFB108E,
EIF4A3P1, RP11-16F15.4, RP11-323C15.1, RP11-436P7.2, RP11-566H16.1, RP11-719C20.1, TSPY15P, USP9YP6, ZNF886P, NF1P12, MTATP6P14, ZYG11AP1, RP11-76E17.1, AC005609.2, AC010141.4, CTD-2616J11.15, USP17L27, USP17L28, USP17L29, USP17L30, USP17L5, VN1R25P, AC016907.2, KRTAP9-2, RP11-449I17.9
